Organism: Danio rerio
Source: FishEnrichr library Phenotype GeneRIF Predicted zscore
Set type: genes predicted for the term from their co-expression with genes already linked to it

Genes (70):
arf1, pcsk5a, crabp2b, fzd2, vangl2, ybx1, sfrp1a, epha4a, wls, mmp15b, dusp6, atoh1a, fgf3, notch3, six1b, krt8, cxcl12b, boc, nog1, col18a1a, lfng, etv4, gli2a, hoxb1a, fbl,
sec31a, rock2a, stm, greb1, fn1a, cemip2, smad1, smo, tgfb3, elavl1a, ryk, angptl2b, fgf10a, ptch2, igf2bp1, lamb1a, sae1, ephb4b, foxc1a, tmc2a, dld, ror2, sox21a, fgfr1a, gpc4,
lama1, lama5, id1, creb3l2, fzd7a, mdka, frem1b, ajuba, wnt5b, alcamb, rbm24a, akt2, cers2b, pard6gb, yap1, jam3b, sulf1, serpinh1b, amotl2a, efnb2b

Gene list: somite 26
